SFL1 (Sfl1p)
Saccharomyces cerevisiae, TFLink, small-scale evidence

Targets (14):
- AQY2 (Aqy2p): chromatin immunoprecipitation array,full identification by RNA sequencing,tag visualisation by enzyme assay [Yeastract]; PMID 24170807, 12399584, 28673928, 19889095
- ATG1 (serine/threonine protein kinase ATG1): western blot [Yeastract]; PMID 24170807, 26649943
- ATG14 (Atg14p): reverse transcription pcr [Yeastract]; PMID 24170807, 26649943
- ATG19 (Atg19p): reverse transcription pcr [Yeastract]; PMID 24170807, 26649943
- ATG32 (mitophagy protein ATG32): reverse transcription pcr [Yeastract]; PMID 24170807, 26649943
- ATG7 (Atg7p): reverse transcription pcr [Yeastract]; PMID 24170807, 26649943
- ATG8 (ubiquitin-like protein ATG8): western blot [Yeastract]; PMID 24170807, 26649943
- ATG9 (autophagy protein ATG9): western blot [Yeastract]; PMID 24170807, 26649943
- FLO1 (flocculin FLO1): reverse transcription pcr [Yeastract]; PMID 18001350, 24170807
- FLO10 (Flo10p): array technology/partial DNA sequence identification by hybridization,full identification by RNA sequencing,northern blot [Yeastract]; PMID 20385592, 22844449, 28673928, 24170807, 15016375
- FLO11 (Flo11p): fluorescence microscopy,full identification by RNA sequencing,northern blot,proximity labelling technology,quantitative reverse transcription pcr,reverse transcription pcr,tag visualisation by fluorescence [Yeastract]; PMID 26484664, 15466424, 25009170, 17999676, 22844449, 20333241 and 6 more
- HSP104 (chaperone ATPase HSP104): tag visualisation by enzyme assay [Yeastract]; PMID 11923285, 24170807
- SSA4 (Hsp70 family chaperone SSA4): full identification by RNA sequencing,tag visualisation by enzyme assay [Yeastract]; PMID 24170807, 11923285, 28673928
- SUC2 (beta-fructofuranosidase SUC2): affinity chromatography technology [Yeastract]; PMID 24170807, 9755175
